# LINC00884

Organism: Homo sapiens
Source: Enrichr library lncHUB lncRNA Co-Expression
Set type: genes whose expression correlates most with the named gene across public RNA-seq samples
Resource: https://amp.pharm.mssm.edu/lnchub/

Genes (100):
GLYCTK, ECHDC3, CCL16, VTN, C4BPB, ANGPTL3, HGD, HAAO, SERPINA10, CPB2, APOC1, RNF5, APOA5, ZNF511-PRAP1, MST1, HSPB9, CPN2, HPR, THPO, RBP4, PLA2G12B, AGMO, ST20-MTHFS, CFB, ABCG8,
SERPINA4, TFR2, MLXIPL, SLC38A3, SLC2A2, ANG, PECR, APOC4, C8G, SLC26A1, TMCO6, PON1, PROC, KLKB1, MAT1A, PIPOX, ASGR2, GCKR, CIDEB, NR1H4, APOC2, ASGR1, FTCD, SIRT5, F12,
F11, MTHFS, APOH, ITIH1, SEPHS2, AGXT, LBX2, SERPIND1, ACBD4, XYLB, SLC27A5, CHST13, ITIH3, UPB1, MASP2, SLC13A5, ABCG5, SARDH, ALB, CFHR2, APOC4-APOC2, A1CF, PXMP2, GOLT1A, NR1I3,
GPT, AMBP, BPHL, F7, FAH, ABCC6, HPX, TTC39C, ITIH4, SERPINC1, SULT1A2, DECR2, TMEM176B, APOC3, GAMT, F2, A1BG, PRAP1, HJV, SCLY, SERPINF2, IL27, CFHR1, FUOM, HAO1
